GTEx Muscle 20-29 vs 50-59
Homo sapiens, Harmonizome dataset GTEx Tissue-Specific Aging Signatures

aging signature described by "GTEx [Tissue] [Background Age] vs [Sample Age]" (Genotype Tissue Expression)

Set type: tissue sample
Association: gene-tissue sample associations by differential expression of gene across tissue samples
Measurement: gene expression by RNA-seq

Increased expression (250):
UNC13C, SKAP2, EDA2R, MIR34AHG, EPB41L3, PCDH9, PCDH20, ABCB1, DNAH11, RADX, PTPRF, CYP26B1, PCDHB2, PCLO, PGR, SPATA18, CCDC171, SACK1B, CPS1, INF2, PCDHB14, MIR3936HG, ACBD4, TPPP3, CDH2,
SIPA1L1, POLN, KCTD8, PLAG1, GCNT2, LMO3, MTMR8, DZIP1L, LGI4, BEX2, PCDHGB3, CAMK1, CACNA2D2, TENM3, RARRES2, SLC4A5, IRF3, ARHGAP36, POLE, EMX2, IDUA, MYH8, C2, ACTA2-AS1, LRRC4C,
NR2F2, ARHGAP33, LRP1B, VWCE, SLC47A2, RUNX2, LIG1, PHF21B, CENPT, CPXM2, TTLL3, PLCG2, CALML4, NPNT, IGF2, PLAT, PCDHB13, WDR97, BORCS8-MEF2B, IRX6, ALX4, PLSCR4, CLGN, PLXNB2, PCDHGC5,
GDA, LPCAT4, SOD3, COL4A6, ATXN3, CCDC154, CMKLR1, SRRM1, ADGRB2, PLXNA3, C17orf67, SPATA20, PRKAR1B, LOC730098, MR1, ZC2HC1A, PIK3R2, FST, HTRA1, GSC, CMTM3, DIP2A, MYH10, NR6A1, CCDC8,
TP53I11, MYEF2, WWC3, PCDHGA5, CFB, CLK4, MYRIP, ZDHHC8, KCNIP2, NRP2, CHKB, MED12L, PTGIR, LPCAT1, TPCN2, MYO5C, GPR27, GDNF, PCDHGC4, IL17RE, RNPC3, ZNF428, LDOC1, VWA5A, DAP,
SMIM10, FXYD5, TCEAL7, GPR37, PER3, RPS2P50, ERBB2, SNCG, MAGEE1, UHRF1, NRBP2, PCOLCE, HMBOX1, DHRS1, POLR2J3-UPK3BL2, DDX39B, CYGB, NOTUM, LENG8, HCN1, FKBP10, ABR, CCN1, CCN5, SHC4,
MAGED1, FBLN7, RTTN, GUSB, PLEKHA7, LINC02696, PRRT2, IL15, COL19A1, FDXR, DZIP1, RCN3, CRMP1, PCDHGA7, TUBG2, TMED3, CERKL, CEP78, MST1, SLC16A2, CDH11, MARVELD1, NBDY, PTGFR, CCDC183,
SRSF5, BOC, GSTM5, CYP4X1, HRH1, PLVAP, RBP5, USP11, COBLL1, PRRX1, CLSTN1, SPTBN5, WHRN, PCDHGA2, BCAM, PPDPF, SFRP2, C6, ECRG4, SAA2, MSH5, TEDC1, CHAD, AKAP12, ARAP2,
TJP2, BEGAIN, LILRB5, PHKA2, EPHA7, TIAM2, SH3BGRL3, GJC2, CD81, PLA2G4B, FMNL3, L1CAM, FAM184B, KLHL3, ENO2, TSPOAP1, SLC41A2, ANKMY1, UNC5C, NOXA1, LOC100130691, SRC, ELN, MAP3K11, TMEM37,
ATP1A4, IDNK, ARMCX4, PPM1M, P3H3, PCDHB4, TRPM2, SLIT2, DLG3, FAP, LHX4, ZC3HAV1, CDK5RAP3, TNC, JAZF1, DOC2B, MARCKSL1, PLCE1, STIM2, C2orf92, LRP1, AZIN2, TGFB1, ANKRD36, ZNF226

Decreased expression (250):
DMRT2 NKAPD1 FAM171A1 DCUN1D5 TRIAP1 DNAJC7 GLRX3 CLIC6 FYRD1 MTIF2 DAAM2 LSM1 DYNLT1 LLPH POMP ELOA TIMM23 CENPV CMC2 COA6 TRMT10C ASNSD1 TATDN1 PSMA1 RTCA
KRT10-AS1 PPP2R3C MAIP1 TAF11 TAF13 NKIRAS2 BCCIP TOMM5 COP1 RNF10 ZDHHC4 EIF3J ZNF816 C8orf76 TYW2 SLC25A19 POLR1D SIX2 MTERF3 CHUK SNAPC5 OPRD1 C1orf122 TIGAR EIF4EBP2
STRADB GID4 PSMD12 MFF INTS12 ISCA1 ERLEC1 PDCD2 COPS5 INPP5K SLC25A51 TSLIG1 BOLA2 TMEM167B METTL23 DPH3 UBE2L3 LYPLA1 SMG1P6 MON1A UCHL3 METTL2A OSBPL3 C18ORF21 YKT6
PSMD6 INTS13 CLP1 C1orf52 BNIP1 RABEPK EIF3M STRAP ESRRA GNPNAT1 ZNF32 MYLK4 BRF2 SMIM20 MTRF1L MORN2 PTS NOL11 ABITRAM GRK6 NARS1 FAN1 PURB MRPL13 ALG3
GTF2A2 MRPS16 PSMA3 POLR3D STAMBP TMEM11 H3C6 PSMB5 HSPA14 GLRX2 ZCCHC3 ADO CHP1 PSMA2 SUPV3L1 E2F3 PCGF1 RWDD1 UBE2F NOP16 FBXO45 NGLY1 NDUFAF2 PIGH FASTKD2
PSMD14 ABRAXAS2 FAM32A DESI1 BLMH CRLS1 DDX1 RHOD MED10 TMEM184C TDG RELT DHX32 RARS1 MRPL45 PEX2 BOD1 GLUD1 CEP20 TMEM167A MTRF1 MMADHC BMS1 GUCD1 TWNK
GOLGA7 SLC25A46 TMEM9B TTC27 DPH2 BAG1 KBTBD8 ZNF845 DERL2 DPH5 HSBP1 ATG4D SRP19 CUL3 CLCC1 COPS2 MAK16 SMIM15 UQCC4 ETFRF1 TRAPPC2B COG2 TARS1 DAGLA VAMP7
ZFAND2A-DT ECSIT PSMA5 NAA35 TOR1B KLHDC10 MTFMT SLC25A26 ATG5 KGD4 ETF1 SFXN4 MPHOSPH10 SAT2 ATF4 PNO1 RNF157 FLAD1 NINJ2-AS1 TTI2 EIF2S2 GBE1 POP4 LTV1 SMIM26
CTIF DPM1 SHLD3 PELO ZNF18 YIPF1 MRPS10 YARS2 GRPEL2 MRPL9 TIPRL SLC25A15 KLHL18 MRPS23 PCGF6 PSMC6 ATP5MK SRA1 MRPL36 EIF5 ACOT13 DNAJC2 MTERF1 MKLN1-AS TBKBP1
MRPS5 DNAJC11 NEU4 COA7 GAPDH COPS3 PSMA6 SRXN1 BLTP2 GTPBP10 CDK7 AGTPBP1 SNRPB2 SSH1 SENP3 GEMIN7 CNTF COA5 XPNPEP1 TIMM44 NFE2 RPF2 MINDY3 RHEB PEDS1
